Gene list: WM793 SKIN
Species: Homo sapiens
Database: Enrichr library Cancer Cell Line Encyclopedia
Set type: genes highly expressed in a cancer cell line relative to other lines
Resource: https://portals.broadinstitute.org/ccle/home

Genes (67):
- BMPER (BMP binding endothelial regulator)
- TRIM58 (tripartite motif containing 58)
- AK5 (adenylate kinase 5)
- KCNN3 (potassium calcium-activated channel subfamily N member 3)
- HDAC9 (histone deacetylase 9)
- SMTN (smoothelin)
- URGCP (upregulator of cell proliferation)
- LOC100506059
- MRGPRX4 (MAS related GPR family member X4)
- LOC541472
- C6orf58 (chromosome 6 open reading frame 58)
- FDCSP (follicular dendritic cell secreted protein)
- FZD8 (frizzled class receptor 8)
- COL5A3 (collagen type V alpha 3 chain)
- TAC1 (tachykinin precursor 1)
- ABL2 (ABL proto-oncogene 2, non-receptor tyrosine kinase)
- KCNC4 (potassium voltage-gated channel subfamily C member 4)
- SLC35F1 (solute carrier family 35 member F1)
- FLT1 (fms related receptor tyrosine kinase 1)
- PDE1C (phosphodiesterase 1C)
- MRGPRX3 (MAS related GPR family member X3)
- IL6 (interleukin 6)
- IL1A (interleukin 1 alpha)
- ITIH5 (inter-alpha-trypsin inhibitor heavy chain 5)
- MPP4 (MAGUK p55 scaffold protein 4)
- LYPD1 (LY6/PLAUR domain containing 1)
- SLC4A3 (solute carrier family 4 member 3)
- LINC02915 (long independently transcribed non-coding RNA 2915)
- IL11 (interleukin 11)
- CXCL3 (C-X-C motif chemokine ligand 3)
- MAGEA10 (MAGE family member A10)
- ZFP57 (ZFP57 zinc finger protein)
- LINC00326 (long independently transcribed non-coding RNA 326)
- WNK4 (WNK lysine deficient protein kinase 4)
- MGAM (maltase-glucoamylase)
- SHISA9 (shisa family member 9)
- PAPPA (pappalysin 1)
- IL1RAPL1 (interleukin 1 receptor accessory protein like 1)
- THBS2 (thrombospondin 2)
- SNX8 (sorting nexin 8)
- FRMPD4 (FERM and PDZ domain containing 4)
- VGLL2 (vestigial like family member 2)
- STEAP1B (STEAP family member 1B)
- MICAL3 (microtubule associated monooxygenase, calponin and LIM domain containing 3)
- PLA2G7 (phospholipase A2 group VII)
- AP5Z1 (adaptor related protein complex 5 subunit zeta 1)
- SH3RF3 (SH3 domain containing ring finger 3)
- FAT3 (FAT atypical cadherin 3)
- STRA6 (signaling receptor and transporter of retinol STRA6)
- TNIP3 (TNFAIP3 interacting protein 3)
- MMP3 (matrix metallopeptidase 3)
- KRTAP7-1 (keratin associated protein 7-1)
- SERPIND1 (serpin family D member 1)
- IL24 (interleukin 24)
- MMP12 (matrix metallopeptidase 12)
- IL1B (interleukin 1 beta)
- ASTN1 (astrotactin 1)
- COL19A1 (collagen type XIX alpha 1 chain)
- EXTL1 (exostosin like glycosyltransferase 1)
- LYPD6 (LY6/PLAUR domain containing 6)
- SFRP1 (secreted frizzled related protein 1)
- NEXN-AS1 (NEXN antisense RNA 1)
- ZP4 (zona pellucida glycoprotein 4)
- CDH19 (cadherin 19)
- DENND2A (DENN domain containing 2A)
- IRGQ (immunity related GTPase Q)
- NUDCD3 (NudC domain containing 3)
